# Hodgkin's-like

Organism: Homo sapiens
Source: DisGeNET, all sources
Class: Neoplastic Process

Score below 0.1, mostly text-mined (8):
ALK, TNFRSF8, PAX5, PCNA, CCL18, TP53, CHRDL1, KLHDC8B

UMLS: C0235598
